Gene set: processing
Species: Homo sapiens
Database: Harmonizome dataset GeneRIF Biological Term Annotations
Set type: biological term
Association: gene-biological term associations from literature-supported statements describing functions of genes
Measurement: association by literature curation

Genes (957):
ABAT, ABCA1, ABCA2, ABCB1, ABCB9, ABCD4, ABCG2, ABL1, ACAN, ACBD3, ACE, ACE2, ACP5, ACTB, ADAM10, ADAM17, ADAM19, ADAM33, ADAM8, ADAMTS1, ADAMTS13, ADAMTS15, ADAMTS2, ADAMTS4, ADAMTS9,
ADARB1, ADGRB2, ADGRE2, ADRM1, AGER, AGTR2, AICDA, AIPL1, AIRE, AKAP5, AKIP1, AKT1, AKT3, ALAS1, AMBP, AMELX, ANGPTL3, ANGPTL4, ANKK1, ANPEP, AOPEP, APAF1, APBA1, APBA2, APBB1,
APBB2, APEX1, APH1A, APLP1, APLP2, APOA1, APOBEC3F, APOBEC3G, APOE, APOH, APP, APTX, AQP1, AQP2, AREG, ARG2, ARSB, ASPRV1, ASRGL1, ATF4, ATF6, ATG12, ATG16L1, ATG4D, ATG5,
ATM, ATMIN, ATP2C1, ATP6V0A1, ATR, ATRX, ATXN2, ATXN7, AURKB, B2M, BACE1, BACE2, BAG6, BARD1, BCAP29, BDNF, BECN1, BEST1, BID, BLM, BLNK, BMP1, BMP10, BMP2, BNC1,
BNC2, BRAF, BRCA1, BRD2, BRI3, BST2, BTRC, BYSL, C1D, C1QBP, C9orf72, CA4, CACNA1C, CACNA1H, CALCA, CAMP, CAPN1, CAPN10, CAPN2, CARD17P, CARHSP1, CASP1, CASP10, CASP14, CASP2,
CASP3, CASP4, CASP5, CASP6, CASP8, CASP8AP2, CASP9, CASR, CAST, CAV1, CBX3, CCAR2, CCK, CCN1, CCN2, CCN6, CCNL1, CCNL2, CCNT1, CCR5, CD109, CD1B, CD1D, CD1E, CD38,
CD4, CD40, CD40LG, CD44, CD46, CD9, CDC37, CDC5L, CDC73, CDH1, CDH3, CDH5, CDK12, CDK9, CDKL5, CDKN1A, CEL, CELF1, CFLAR, CFTR, CGB3, CHAT, CHGA, CHL1, CHRNA4,
CHRNA7, CHUK, CIITA, CKMT1B, CLCA1, CLCN5, CLNS1A, CLP1, CLU, CMKLR1, CMTR1, CNGA3, CNIH1, CNOT8, CNTNAP1, CNTNAP2, COASY, COIL, COL1A1, COL1A2, COL23A1, COL2A1, COL5A1, COL5A2, COL5A3,
COL6A3, COMT, COPS5, COPS6, CORIN, CPA4, CPEB1, CPSF3, CPSF6, CREB3, CREB3L4, CREBBP, CRHR1, CRIM1, CRP, CST3, CSTF3, CTNNB1, CTNND1, CTSB, CTSC, CTSD, CTSE, CTSG, CTSH,
CTSK, CTSL, CTSS, CTSV, CUL3, CUL9, CUTA, CUX1, CXCL11, CXCL12, CXCL8, CYGB, CYP3A4, DAB1, DAG1, DBH, DCANP1, DCD, DCLRE1C, DCN, DCP1A, DCPS, DDB1, DDC, DDX21,
DDX24, DDX39A, DDX39B, DDX3X, DEFA5, DFFA, DGCR8, DGKZ, DHX35, DHX9, DICER1, DIS3, DLL1, DMP1, DMPK, DNA2, DNAJA3, DNAJB2, DNAJB6, DOK5, DPYSL2, DRD2, DRD3, DRD4, DROSHA,
DSG2, DSG3, DSPP, DTNBP1, E2F1, ECE1, EDC4, EEF1A1, EFHC2, EGF, EGFR, EGLN1, EGR1, EHD4, EIF2AK3, EIF3F, EIF4E, EIF4ENIF1, ELAC2, ELAVL1, ELL2, EME1, ENG, ENGASE, ENPP1,
EPCAM, EPHB2, ERAP1, ERAP2, ERBB4, ERCC6, ERP29, ESPL1, ESR1, ESX1, EXO1, EZR, F2, F7, F8, FADD, FAN1, FANCC, FAS, FASLG, FASN, FAT1, FBLN1, FBP1, FCER1A,
FCGR1A, FECH, FEN1, FETUB, FEV, FGF23, FGFR1, FHIT, FKBP1A, FKRP, FLG, FLG2, FLOT1, FLT1, FMR1, FOS, FPR3, FSHR, FTSJ3, FURIN, FUS, FXN, FYN, GAA, GABARAPL1,
GABRR3, GAD2, GAL, GALC, GALNT3, GAS1, GAST, GBF1, GDF15, GEMIN5, GFAP, GGA1, GH1, GHRL, GK, GLI1, GLI3, GLP1R, GNLY, GNPTAB, GPC3, GRIN3A, GRP, GRSF1, GSK3B,
GULP1, GZMB, GZMM, H2AX, H3-3A, HABP4, HAMP, HAX1, HBA1, HCN1, HDAC1, HDAC4, HDGF, HGF, HGSNAT, HJV, HLA-A, HLA-B, HLA-C, HLA-DRB1, HLA-DRB4, HLA-E, HLA-G, HNRNPA1, HNRNPA2B1,
HNRNPC, HNRNPH1, HNRNPK, HNRNPL, HNRNPM, HPSE, HSD17B10, HSD3B2, HSP90AA2P, HSP90B1, HSPA5, HSPB2, HTR2A, HTR3A, HTRA1, HTRA2, HTT, HUWE1, HYAL1, IAPP, IDS, IFI30, IFNG, IFNGR2, IGF1,
IGF1R, IGF2BP1, IKBKB, IKBKG, IL17A, IL1A, IL1B, IL1R2, IL1RN, IL33, IL36A, IL36B, IL36G, IL36RN, IL37, IL6, INHA, INHBB, INS, INSR, INTS13, ISG20L2, ITGA3, ITGA5, ITGA6,
ITGAV, ITGB1, ITGB3, ITM2B, IWS1, JAG1, JAK2, JAK3, JUN, KAT2A, KAT2B, KDM1A, KHDRBS1, KHSRP, KIAA0319, KIF2B, KITLG, KL, KLK1, KLK12, KLK5, KLK7, KRAS, KRT18, KRT8,
L1CAM, LACRT, LAMA3, LAMB3, LAMC2, LAPTM5, LDLR, LEF1, LEP, LGI1, LGMN, LHB, LIFR, LIMK1, LIN28A, LIN28B, LMNA, LNPEP, LRP1, LRP10, LRP1B, LRP8, LRRC32, LRRK2, LSM10,
LSM11, LSM14A, LSM4, LSM8, LTBP1, LTBP4, MAN1B1, MAOA, MAP1LC3A, MAP3K11, MAP3K5, MAP3K8, MAP4K1, MAPK1, MAPK14, MAPK3, MAPK8, MAPK8IP1, MAPKAP1, MAPT, MARVELD1, MBP, MBTPS1, MC1R, MCL1,
MCOLN1, MDM2, MECP2, MEFV, MEN1, MEP1B, MET, METTL3, MGP, MIR1-1, MIR1-2, MIR122, MIR125A, MIR126, MIR128-2, MIR138-2, MIR140, MIR145, MIR146A, MIR182, MIR18A, MIR30C1, MIR451A, MIR630, MIRLET7A1,
MIRLET7G, MITF, MLH1, MLLT10, MMACHC, MME, MMP1, MMP14, MMP2, MMP26, MMP3, MMP7, MMP9, MPO, MRE11, MRM2, MSH2, MSH5, MSH6, MSN, MT-TI, MTHFR, MTOR, MTPAP, MTR,
MTREX, MUC4, MUS81, MYBBP1A, MYC, MYOC, NAAA, NAPSA, NARF, NBN, NCBP1, NCBP2, NCSTN, NDRG1, NECTIN1, NEDD8, NELFA, NELFB, NELFCD, NELFE, NEWENTRY, NF1, NFATC2, NFE2L1, NFE2L2,
NFKB1, NFKB2, NFKBIL1, NGB, NGF, NGFR, NHLRC1, NID2, NIP7, NIPAL4, NLGN1, NLGN3, NLRP1, NLRP10, NLRP12, NLRP3, NLRP5, NMD3, NOLC1, NONO, NOP53, NOS1, NOS3, NOTCH1, NOTCH3,
NPAT, NPC1, NPHS2, NPM1, NPPA, NPPB, NPPC, NPR1, NPSR1, NPY, NPY2R, NRDC, NRG1, NRXN1, NSG1, NSUN2, NT5E, NTF3, NTHL1, NTRK1, NTRK2, NTRK3, NUCLEOLIN, NUMB, OCIAD2,
OGG1, OMA1, OPA1, OPRD1, OPRL1, OPRM1, OXT, P2RX3, P2RX7, PANK2, PANX1, PARL, PARP1, PAX6, PCBP2, PCF11, PCLO, PCNA, PCOLCE, PCOLCE2, PCSK1, PCSK2, PCSK4, PCSK5, PCSK6,
PCSK7, PCSK9, PDCD11, PDE3A, PDGFA, PDGFB, PDIA2, PDIA3, PENK, PFN1, PGC, PIANP, PIF1, PIK3CA, PIN1, PKHD1, PLA2G4C, PLAU, PLD3, PLG, PMEL, PMPCA, PMPCB, PNPT1, POLB,
POLD1, POLD4, POLH, POLK, POLR2A, POMC, POP1, PPARG, PPARGC1A, PPIA, PPP1R1B, PRF1, PRG4, PRKCB, PRKCSH, PRKDC, PRKN, PRKRA, PRM2, PRMT2, PRMT5, PRNP, PRPF19, PRPF40A, PRPF8,
PRSS2, PRSS3, PRSS36, PSEN1, PSEN2, PSENEN, PSMB10, PSMB8, PTCD1, PTGS2, PTN, PTPRA, PTPRC, PTPRF, PYCARD, RAB3D, RAC1, RAD50, RAD51, RAD51B, RAD51C, RANBP9, RARRES2, RBBP6, RBBP8,
RDX, REG3A, RELA, RELB, RELN, RFC1, RGS14, RHBDL2, RHD, RHEB, RHO, RIOK3, RMI1, RMND5A, RMRP, RNA18S5, RNA28S5, RNASEH1, RNF139, RNF170, ROCK2, RPS10, RPS26, RPS6KB1, RRP1B,
RS1, RTN3, S100A6, S100A9, SAR1B, SCAP, SCARA3, SENP1, SENP2, SENP6, SENP7, SERPINA1, SERPINF1, SERPINF2, SETD2, SFPQ, SFTPB, SFTPC, SGMS1, SGSH, SHH, SIRT6, SLBP, SLC12A1, SLC13A2,
SLC26A4, SLC26A5, SLC27A4, SLC28A1, SLC34A3, SLC36A1, SLC45A2, SLC49A4, SLC4A1, SLC6A2, SLC6A3, SLC6A4, SLC8A3, SMAD2, SMAD3, SMARCA2, SMARCAL1, SMARCB1, SMN1, SMPD1, SNCA, SND1, SNORD115-1, SNRPA, SNX17,
SNX6, SOD3, SORCS1, SORCS3, SORL1, SOX4, SPG7, SPINK5, SPINT1, SPPL2A, SPPL2B, SQSTM1, SREBF1, SREBF2, SRRM1, SRSF1, SRSF2, SSB, SSBP1, SST, ST14, STAR, STAT2, STAT3, STX7,
SUMF1, SUMO2, SUPV3L1, SYK, TACR1, TADA3, TAF4B, TAP1, TAP2, TAPBP, TARBP2, TARDBP, TBK1, TCF4, TCF7L2, TDP1, TDP2, TENM4, TERC, TERF2, TGFB1, TGFBI, TGFBR1, TGM1, THOC1,
THOP1, TIAL1, TLN1, TLR2, TLR3, TLR7, TLR9, TM2D1, TMEM212, TMEM59, TMPRSS13, TMPRSS2, TNF, TNFAIP3, TNFRSF1B, TNFSF10, TNFSF12, TNIP1, TOMM40, TOP1, TOP2A, TOP2B, TOP3A, TOR1A, TP53,
TPH2, TPP2, TPR, TPSAB1, TRA2A, TRA2B, TRD, TREX1, TRG, TRH, TRMT10C, TSHR, TUT4, TYR, U2AF2, UBB, UBD, UBE2I, UBE2N, UCHL5, UCN2, UCP2, UIMC1, UNG, UPF1,
USP25, USP49, USP7, UTP20, VCP, VDAC1, VDR, VEGFA, VEGFC, VEGFD, VRK2, VTN, VWF, WDR62, WNT1, WRN, WTAP, XBP1, XIAP, XPO1, XPO5, XRCC2, XRCC4, XRN2, YBX1,
YOD1, ZFP36, ZMAT3, ZMPSTE24, ZMYND11, ZNF473, ZNF689
